# hemangiopericytoma

Organism: Danio rerio
Source: Alliance of Genome Resources disease annotations
Evidence codes: IEA electronic annotation

A hemangiopericytic tumor that is a soft tissue sarcoma and originates in the pericytes in the walls of capillaries.

Associated genes (11):
- dll4 (delta like canonical Notch ligand 4): marker via orthology, IEA based on DLL4 (Hsa)
- ephb4a (eph receptor B4a): marker via orthology, IEA based on EPHB4 (Hsa)
- ephb4b (eph receptor B4b): marker via orthology, IEA based on EPHB4 (Hsa)
- hes1 (hes family bHLH transcription factor 1): marker via orthology, IEA based on HES1 (Hsa)
- hey1 (hes related family bHLH transcription factor with YRPW motif 1): marker via orthology, IEA based on HEY1 (Hsa)
- hey2 (hes related family bHLH transcription factor with YRPW motif 2): marker via orthology, IEA based on HEY2 (Hsa)
- kdr (kinase insert domain receptor (a type III receptor tyrosine kinase)): marker via orthology, IEA based on KDR (Hsa)
- notch1a (notch receptor 1a): marker via orthology, IEA based on NOTCH1 (Hsa)
- notch1b (notch receptor 1b): marker via orthology, IEA based on NOTCH1 (Hsa)
- ptena (phosphatase and tensin homolog A): marker via orthology, IEA based on PTEN (Hsa)
- ptenb (phosphatase and tensin homolog B): marker via orthology, IEA based on PTEN (Hsa)

Identifier: DOID:264
Synonyms: haemangiopericytic meningioma; hemangiopericytomas
Parent terms: is a connective tissue cancer; is a hemangiopericytic tumor
